Organism: Homo sapiens
Source: Probes & Drugs

Targets (7):
- PTGDR (prostaglandin D2 receptor): cellular pActivity 5.78
- PTGER1 (prostaglandin E receptor 1): cellular pActivity 4.7
- PTGER2 (prostaglandin E receptor 2): cellular pActivity 5.1
- PTGER3 (prostaglandin E receptor 3): cellular pActivity 5.13
- PTGER4 (prostaglandin E receptor 4): biochemical pActivity 8.02; cellular pActivity 9.18
- PTGFR (prostaglandin F receptor): cellular pActivity 5.19
- TBXA2R (thromboxane A2 receptor): cellular pActivity 5.17

Compound: MF-766
